Organism: Mus musculus
Source: CellMarker 2.0
Tissue: Retina
Condition: normal

Marker genes (10):
- Mapt (microtubule-associated protein tau): experiment (PMID 32071204)
- Tfap2d (transcription factor AP-2, delta): experiment (PMID 32071204)
- Rbpms (RNA binding protein gene with multiple splicing): experiment (PMID 34928015)
- Zic1 (zinc finger protein of the cerebellum 1): experiment (PMID 32071204)
- Nefm (neurofilament, medium polypeptide): experiment (PMID 32071204)
- Rbpms2 (RNA binding protein with multiple splicing 2): experiment (PMID 32071204)
- Thy1 (thymus cell antigen 1, theta): experiment (PMID 31170999, 31625146)
- Nefl (neurofilament, light polypeptide): experiment (PMID 31170999, 31625146)
- Irx3 (Iroquois related homeobox 3): experiment (PMID 32071204)
- Pou4f2 (POU domain, class 4, transcription factor 2): experiment (PMID 31170999, 31625146)

Cell type: Ganglion cell, Retina
Cell Ontology: CL:0000740
Papers: Reactive microglia and IL1β/IL-1R1-signaling mediate neuroprotection in excitotoxin-damaged mouse retina. Journal of neuroinflammation 2019 (PMID 31170999) | Clarin-1 expression in adult mouse and human retina highlights a role of Müller glia in Usher syndrome. The Journal of pathology 2019 (PMID 31625146) | Foxn4 is a temporal identity factor conferring mid/late-early retinal competence and involved in retinal synaptogenesis. Proceedings of the National Academy of Sciences of the United States of America 2020 (PMID 32071204) | Nanoprotection Against Retinal Pigment Epithelium Degeneration via Ferroptosis Inhibition. Small methods 2021 (PMID 34928015)
